Transcription factor: NFATC3 (nuclear factor of activated T cells 3)
Species: Homo sapiens
Database: ChEA3 tissue library, heart
Content: genes co-expressed with the factor in samples of this tissue

Co-expressed genes (300):
CASP8AP2, DCP1A, PARGP1, BRI3BP, BMS1P4, CCDC200, ZNF550, IQANK1, ZC3H10, SLC71A3P, TIRAP, RP1-274L7.4, ZNF718, SHISAL2A, RP11-507M3.1, DNAAF4, RP11-177B4.1, GHRL, RCL1, RP1-283E3.4, HMGN2P46, HAPSTR1, AC006116.20, SLC24A4, ZNF518A,
AC002429.5, SRARP, LRRC37BP1, RP11-1277A3.2, CDR1, HSD3BP5, RP11-497H16.7, BMS1P2, YTHDF3, SUGT1P3, NKAPP1, ZFAT, ZNF512, SCAMP1, RP11-303G3.6, MRPS31P4, VDAC1P8, LINC00674, HSD17B13, TPTE2P2, TPTE2P6, IQCH, RP11-295P9.13, SUGT1, ATP6V0D2,
Z97634.3, RHEX, BMS1P7, VPS11, INSL6, TRAF3IP3, ADAM20P1, CEP164P1, KRTAP5-11, DGCR5, MKRN3, FXYD2, RP11-815J4.6, BMS1P17, SRP54-AS1, RP11-330M2.4, RP11-795F19.5, AC092835.2, BCORP1, RP11-206L10.8, RP13-33H18.1, AC009120.3, C20orf204, RP11-515E23.1, ALG1L2,
TAT, RP11-27I1.4, RP11-551L14.8, RP11-834C11.7, CD99P1, PAX9, RP11-848P1.9, MISFA, RP11-123K3.4, HSD3B1, RP11-353N4.5, RSU1P3, PTPRVP, KCNJ13, PRSS51, CC2D2B, ARHGEF38, SPINK7, UBXN8, AC093642.5, OR7E126P, KRT18P60, SMURF2P1, LASP1NB, ACKR5,
RPL23AP34, RP11-553K23.2, ENPP7P4, AC004381.8, GPR79P, NYAP2, EIF4ENIF1, PA2G4P4, ACMSD, NLRP11, TEX21P, TAS2R12P, ANKRD20A5P, PGBD4P3, TMED6, PKD1L3, PDXDC1, ANKRD18DP, ZNF839P1, RP11-403I13.4, RP11-407P15.1, STRIP1, PIGBOS1, RP11-495P10.10, RP11-472I20.5,
HCG27, AKR1C8, POLR1HASP, SEPTIN14P19, RP11-50E11.2, AC016582.2, OR2A1, C4BPA, GOLGA8M, AC005752.10, MBL1P, AC130709.1, MEI4, CTD-2666L21.1, RP11-84A14.6, RP11-382B18.5, AF011889.5, ANOS2P, RP11-885B4.2, RP11-848G14.2, RPL23AP53, ATP2C2, CTD-2547E10.6, PRIM2, GLUD1P2,
AC000095.12, RP11-506K19.1, PPP1R42, KIZ, RBBP4P2, ERLEC1P1, BP-2171C21.2, OR52H2P, LGALS17A, SIGLEC11, RP4-614O4.11, OR5BK1P, DPYS, ULK4P2, RP11-755J8.1, RPSAP41, FAM91A3P, PPP1R2, KRT4, MGAM2, PDZK1P1, SCEL, XX-FW81066F1.2, KRT13, BMS1P22,
BMS1P3, HNRNPA1P7, UHRF2P1, INHCAP, MRPL35P3, RP11-467J12.4, DEFB109B, CTC-295J13.3, MUC5B, SCGB1A1, WEE2, RPL23AP18, SAA2-SAA4, UGT1A6, GJA9, RP11-697N18.3, RP11-141C7.2, ULK4P3, RP11-343C2.7, PPP1R2P1, LRRC74BNL, FAM25A, ACOT6, HSFY2, GUCY2C,
DMBT1, CCDC196, SAA4, RPL23AP87, PFN1P3, F11, RP11-262H14.11, BMS1P21, CYP4F2, CCDC179, ACSM4, HCG22, RP5-1173I20.1, ZBTB32, RRN3P2, FLVCR2, SNX18P26, HMGB1P35, GLUD1P3, AC007283.4, SPTLC1P1, UGT2B7, XXBAC-BPG181B23.6, FAM238A, NR2E3,
MIPEPP3, CTD-2285G11.1, PCBP2P1, OR2C3, RPS21P4, RP11-69H7.2, SRD5A2, ALDH3B2, MUC22, DRC11L, NBEAP1, CFAP47, MT1DP, ANKRD20A11P, GS1-114I9.3, LRTM3, RP11-213G2.1, DEFB109D, ATE1OSP, CCDC192, RP11-73B2.6, SIGLEC6, RP11-274B21.13, RNASE3, RP3-465N24.5,
RAB28P5, RP11-343C2.9, NUP210P3, BPHL, RP11-403I13.9, SMIM2, KRT6A, AGAP13P, KRT6C, REP15, SPDYE18, ATP13A5, ZNF883, NOL12, ENO4, DFFBP1, RP11-184J23.2, RP11-157L3.6, CTD-2313N18.7, PLGLB2, FAM187B2P, CYP4A26P, SCIMP, BPIFB9P, FAM3D,
RP11-345P4.6, IL36RN, ZNF705A, RP1, ULK4P1, SFTA3, LY6D, RP11-23J9.6, RP11-204M4.2, RP5-937E21.8, FAM25BP, TMEM238L, ST7, ZP3RP, SYNJ2BP-COX16, CH17-385C13.2, PFN1P4, TRDC, AC144568.4, TRGV1, RP11-1221G12.2, RP11-475I24.9, KRT5, PPIEL, SCN1A
